Organism: Mus musculus
Source: miEAA, miRWalk GO mature

microRNAs (7):
mmu-miR-30e-5p, mmu-miR-301b-3p, mmu-miR-340-5p, mmu-miR-223-3p, mmu-miR-181a-5p, mmu-miR-24-3p, mmu-miR-7b-5p

microRNA set: GO0021680 cerebellar purkinje cell layer development
